Organism: Homo sapiens
Source: Harmonizome dataset GO Biological Process Annotations 2025
Set type: biological process
Association: gene-biological process associations from curated gene annotations
Measurement: association by literature curation

Genes (12):
ATP1A2, SLC18A2, SLC1A3, SLC1A6, SLC1A7, SLC22A2, SLC22A3, SLC29A1, SLC29A2, SLC29A4, SLC38A1, SNAP25

Set: neurotransmitter uptake
The directed movement of neurotransmitters into neurons or glial cells. This process leads to inactivation and recycling of neurotransmitters. It does not occur during cholinergic synaptic transmission. Instead, acetylcholine is enzymatically degraded in the synaptic cleft. (Gene Ontology, GO_0001504)
Link: http://amigo.geneontology.org/amigo/term/GO:0001504
